Organism: Mus musculus
Source: RegNetwork

Targets (993):
1700110I01Rik, 4921509C19Rik, 4921524J17Rik, 4930579C12Rik, 9530068E07Rik, Abcb6, Abcc3, Abce1, Abcg5, Abhd4, Abhd5, Abi1, Acap3, Ace2, Acvr2a, Adam12, Adam19, Adam22, Adam23, Adamts15, Adamts17, Adamts18, Adamts20, Adamts9, Adcyap1r1,
Aff4, Ago1, Agpat4, Agtr2, Ahr, AI118078, AI593442, Ak3, Akap13, Akap17b, Akap19, Akap5, Akip1, Akt3, Amer1, Amfr, Amot, Angptl4, Ank1, Ank3, Ankrd13b, Ankrd13c, Ankrd49, Ankrd52, Ankrd9,
Ano2, Anxa3, Ap3b1, Ap4e1, Apc, Appl1, Aqp4, Arf2, Arfgef2, Arhgap28, Arhgap36, Ark2c, Arl4a, Armh3, Arnt, Arpp19, Arpp21, Arrdc3, Arrdc4, Arvcf, Asb11, Asgr1, Asph, Atad2b, Atad5,
Atg16l2, Atg9a, Atp13a1, Atp1b1, Atp1b4, Atp2b1, Atrn, Atxn1l, Atxn7l3b, AU019823, Auts2, B230219D22Rik, B3galt1, B3gnt8, Bace1, Bach1, Bach2, Bahd1, Baiap2, Bak1, Banp, Bbc3, BC068281, Bcl11a, Bcl11b,
Bcl2l11, Bcl2l2, Bdh1, Bicd1, Birc6, Blm, Blmh, Bltp3a, Bmal1, Bmf, Bmpr1a, Bora, Brd1, Brd8dc, Brwd3, Bsdc1, Bsnd, Btaf1, Btg2, Btla, C130073F10Rik, C1qtnf3, C1qtnf6, C77370, Ca3,
Calcr, Calm3, Camk1d, Camk2g, Camta1, Capn7, Cartpt, Cav2, Cbx2, Cbx4, Cbx5, Cbx6, Ccdc117, Ccdc158, Ccdc28b, Ccdc80, Ccdc85a, Ccdc88a, Ccn4, Ccna2, Ccnd2, Ccnj, Ccnl2, Ccnyl1, Ccser2,
Cd244a, Cd276, Cdc42, Cdc42bpa, Cdc7, Cdk16, Cdkl2, Cecr2, Celf2, Cemip, Cep43, Cep68, Cfl2, Chfr, Chic2, Chrd, Chsy1, Chtf8, Cilp2, Cldn1, Clec2l, Clk2, Clmn, Clrn3, Cnih1,
Cnot6, Cnpy1, Cnr1, Cntnap4, Col11a1, Col15a1, Col16a1, Col19a1, Col1a1, Col1a2, Col22a1, Col24a1, Col26a1, Col27a1, Col2a1, Col3a1, Col4a1, Col4a2, Col4a3, Col4a4, Col4a5, Col4a6, Col5a1, Col5a2, Col5a3,
Col6a3, Col7a1, Col8a1, Col9a1, Cox10, Cpeb3, Cpsf7, Creb5, Crispld1, Csrnp2, Cstdc1, Cstf3, Ctc1, Ctdspl2, Ctnnbip1, Ctnnd1, Ctsf, Cx3cl1, Cxcl9, Cyb561d1, D430041D05Rik, D630045J12Rik, Daam1, Dab1, Dab2ip,
Dag1, Dbc1, Dbf4, Dbt, Dcaf12, Dcaf7, Dclre1b, Dctn6, Dcun1d4, Dcx, Ddah2, Ddx1, Ddx3x, Ddx3y, Ddx4, Def6, Def8, Dennd1b, Dennd2c, Dennd4a, Dennd6a, Dgkd, Dgkh, Dgkk, Dhps,
Diablo, Dicer1, Dio2, Dip2b, Dip2c, Dlg2, Dnaaf6, Dnajb11, Dnajc27, Dnajc8, Dnm3, Dnmt3a, Dnmt3b, Dolpp1, Dot1l, Dpf1, Dpp3, Dpp4, Dppa3, Dpysl2, Dpysl5, Drd1, Drp2, Dsg1c, Dtna,
Dtwd2, Dtx4, Dusp18, Dusp2, Dusp22, E2f7, Ednrb, Efna5, Ehhadh, Eif4e2, Elac1, Elavl4, Elf2, Elmo2, Elmod2, Eln, Elovl4, Elp3, Emid1, Eml4, Eml5, Eml6, Emp1, Enho, Enpp2,
Enpp5, Entpd7, Eomes, Epb41l4b, Epc1, Epha1, Ephb3, Eps15, Erc1, Ercc6, Erlin2, Ern1, Erp29, Erp44, Etv4, Etv6, Eva1b, F11r, Fabp3, Faim, Fam110a, Fam131b, Fam167a, Fam168b, Fam184b,
Fam193b, Fam219b, Fam241a, Fam76b, Fam78b, Fbn1, Fbn2, Fbrs, Fbxl20, Fbxo42, Fbxw7, Fbxw9, Fcho2, Fem1b, Fer, Fermt2, Fez2, Fga, Fign, Fmn1, Fos, Foxj2, Fras1, Frat2, Frem1,
Frmd4a, Fstl1, Fubp1, Fyn, Fzd5, G6pc1, Gab1, Gabpb2, Galnt12, Gan, Gap43, Garre1, Gas7, Gcc2, Gcsam, Gfod1, Gid4, Gjd2, Glis2, Gm4876, Gmeb1, Gmfb, Gng12, Gng2, Golga7,
Gpcpd1, Gpr101, Gpr150, Gpr156, Gpr37, Gpr85, Gpx7, Grip1, Gsk3b, Gtf2e2, Gtf3c4, Gtpbp2, Gxylt2, Hapln1, Hapstr1, Has3, Hat1, Hbegf, Hbp1, Hcn1, Hdac1, Hdac4, Hecw1, Hepacam, Hexa,
Hic2, Hif3a, Hip1, Hipk1, Hlf, Hmcn1, Hmgcr, Hmgn3, Hnf4g, Hnrnpul1, Hook3, Hoxa10, Hoxd3os1, Hpcal4, Hpse, Hrk, Hs3st3b1, Hspg2, Htr7, Hycc2, Ibsp, Icos, Ide, Idh2, Iffo1,
Iffo2, Ifi203, Ifi30, Ifng, Igf1, Igsf1, Igsf9, Il1rap, Il21, Il5ra, Impdh1, Ing2, Ing4, Ino80d, Insig1, Insrr, Ireb2, Isl1, Islr2, Itga5, Itgb1, Jarid2, Josd1, Kbtbd8, Kcnc1,
Kcnc2, Kcnc3, Kctd15, Kctd20, Kctd3, Kctd5, Kdm2a, Kdm5a, Kdm5b, Kdm5c, Kdm6b, Kif26a, Kif26b, Kif3c, Kifc2, Kin, Kirrel1, Klf12, Klf2, Klf4, Klf6, Klhdc3, Klhl25, Klhl28, Klhl32,
Klhl42, Kmt5a, Kmt5b, Kmt5c, Ky, Lamc1, Lamtor1, Larp4, Larp4b, Las1l, Lasp1, Ldlrad3, Lep, Lif, Lig3, Lims1, Lin7a, Lmnb1, Lmtk2, Lox, Loxl4, Lpar3, Lpl, Lrch4, Lsm11,
Ltbr, Luzp1, Lysmd1, Macir, Macrod2, Mafb, Magel2, Map2k4, Map2k6, Map4k4, Map6, Mapk10, Mapk8, Mapkbp1, Mapre2, Mark3, Mast4, Mat2a, Matcap1, Maz, Mblac2, Mbtd1, Mcl1, Me3, Med12l,
Med26, Megf11, Megf6, Mest, Metap2, Mex3b, Mfap2, Mfap3, Mfap5, Mga, Mical2, Mief1, Mier3, Mif4gd, Mlf1, Mllt11, Mmel1, Mmp2, Mmp24, Morc2a, Morc4, Morf4l1, Morf4l2, Mpzl1, Msl1,
Mstn, Mtcp1, Mtmr4, Mtss2, Mxi1, Mybl2, Mycn, Myo6, N4bp2l1, Naa40, Naa60, Nanp, Nap1l3, Narf, Nasp, Natd1, Nav1, Nav2, Nav3, Nckap5, Nckap5l, Ncoa3, Ncoa4, Ncor2, Ndc1,
Ndrg4, Ndst1, Nebl, Nfat5, Nfatc3, Nfatc4, Nfia, Nfib, Nfic, Nid2, Nkiras2, Nkrf, Nktr, Nlrx1, Nol4l, Nova1, Npas3, Npas4, Nphp4, Nras, Nrbp1, Nrep, Nrsn1, Nrxn3, Nsd1,
Ntrk2, Nudt11, Nufip2, Nup160, Oas1h, Ocstamp, Odz3, Onecut2, Ophn1, Orai3, ORF61, Osbp, Otud4, Otud7a, Oxr1, Oxtr, P3h1, Pabir2, Paip2, Pakap, Palm, Pan2, Papola, Parg, Patz1,
Pcdh17, Pcdha1, Pcdha10, Pcdha11, Pcdha12, Pcdha2, Pcdha3, Pcdha4, Pcdha5, Pcdha6, Pcdha7, Pcdha8, Pcdha9, Pcdhac1, Pcdhac2, Pcgf3, Pcsk4, Pcyt1b, Pdcd11, Pdgfa, Pdgfb, Pdgfc, Pdgfra, Pdgfrb, Pdhx,
Pdik1l, Peak1, Per1, Per3, Pex5, Pgap2, Phc1, Phf21a, Phldb3, Phlpp2, Pigm, Pigo, Pik3cb, Pik3r1, Pik3r3, Pitpna, Pitpnm2, Pitpnm3, Pkmyt1, Plekha1, Plekha8, Plekhf2, Plgrkt, Plp1, Plppr4,
Plppr5, Pmp22, Poglut2, Ppic, Ppip5k2, Ppm1d, Ppm1e, Ppp1r13b, Ppp1r3d, Ppp2ca, Ppp4r3b, Prelp, Prickle2, Prkg1, Prkn, Prkra, Proser1, Prpf3, Prpf40a, Prr14l, Prr3, Prrc2c, Prrt4, Psme4, Ptafr,
Ptbp3, Pten, Pthlh, Ptp4a1, Ptprd, Ptprk, Ptprt, Ptx3, Purg, Pxdn, Qki, Rab12, Rab14, Rab15, Rab30, Rab40c, Rab6b, Rala, Ralgapa1, Rap1gds1, Rapgefl1, Rarb, Rasgrp1, Rbm27, Rcc2,
Rcor1, Rela, Reps2, Rere, Ret, Retreg3, Rev3l, Rexo1, Rfx7, Rhobtb1, Rhox8, Ric1, Rlf, Rlim, Rmnd5a, Rnd1, Rnd3, Rnf122, Rnf138, Rnf169, Rnf19a, Rnf214, Rnf215, Rnls, Rnpepl1,
Ro60, Robo1, Rps15a, Rps6kc1, Rragb, Rras2, Rrp12, Rsrc2, Rtl6, Runx1t1, Rybp, Sack1g, Samd4, Samtor, Sbf2, Scai, Scamp5, Schip1, Scml2, Scn3b, Sec31b, Senp1, Serinc5, Serpinh1, Sestd1,
Setd5, Setdb1, Sfpq, Sfrp4, Sgk1, Sh2b1, Sh3bp5l, Sh3glb1, Sh3rf3, Shq1, Shroom2, Sidt1, Sike1, Ski, Skida1, Slc16a1, Slc16a2, Slc1a2, Slc22a7, Slc25a17, Slc25a22, Slc30a10, Slc30a3, Slc31a1, Slc35b2,
Slc37a3, Slc39a9, Slc43a2, Slc4a7, Slc5a8, Slc6a2, Slc71a2, Slco5a1, Slk, Smad6, Smarcc1, Smarce1, Smpd3, Sms, Smtnl2, Snx22, Snx24, Snx4, Snx8, Socs1, Socs7, Sox12, Sp1, Sparc, Spast,
Spata2l, Spen, Spns1, Sppl2b, Spry1, Spry4, Spsb4, Sptan1, Sptlc2, Srcin1, Srgap2, Srsf10, Ss18l1, Ssc4d, Sspn, Stag2, Stard8, Stau1, Stk35, Stmn2, Stmp1, Strn3, Strn4, Stx17, Stx1a,
Sun1, Svil, Syncrip, Syne1, Sypl2, Syt7, Taf5, Tanc1, Tbc1d13, Tbc1d7, Tbx21, Tcf4, Tdg, Tectb, Tet1, Tet2, Tet3, Tfap2c, Tfeb, Tfec, Tgfb3, Thoc1, Thoc2, Thsd4, Tiam1,
Timcc, Timd2, Tlcd3b, Tll1, Tmc5, Tmeff1, Tmem127, Tmem151b, Tmem169, Tmem183a, Tmem201, Tmem229b, Tmem236, Tmem255a, Tmem33, Tmem65, Tmem86a, Tmod3, Tmprss3, Tmtc3, Tnfaip1, Tnfrsf1a, Tnfrsf4, Tnrc18, Tnrc6b,
Tpk1, Tpm1, Traf3, Traf4, Trafd1, Treml1, Trib2, Trim37, Trim63, Trim9, Trp53inp1, Trp53inp2, Tsc22d2, Tsc22d3, Tsc22d4, Tsen34, Tspan14, Tspan4, Tspan9, Ttc14, Ttc39a, Ttll6, Ttyh2, Tubb2a, Tubb2b,
U2surp, Ube2k, Ubfd1, Ubn1, Ubn2, Ubtd2, Ubtf, Unc13b, Unk, Upk1b, Urm1, Usf3, Usp34, Usp42, Vash2, Vcl, Vegfa, Vps25, Vps26b, Vps37c, Wbp1l, Wdfy1, Wdr26, Wdr59, Wfdc3,
Wwtr1, Xkr4, Xkr6, Xkr7, Xpnpep1, Ybx3, Ypel2, Ythdf1, Ythdf3, Ywhae, Yy1, Zbtb10, Zbtb34, Zbtb40, Zbtb41, Zbtb43, Zbtb47, Zbtb5, Zdhhc21, Zdhhc5, Zer1, Zfp113, Zfp142, Zfp282, Zfp346,
Zfp354a, Zfp36, Zfp362, Zfp366, Zfp36l1, Zfp46, Zfp532, Zfp568, Zfp608, Zfp609, Zfp641, Zfp644, Zfp704, Zfp827, Zfp91, Zfx, Zfyve26, Zmym4

Regulator: mmu-miR-29b-3p
